Organism: Homo sapiens
Source: ChEA3 tissue library, innate immunity
Content: genes co-expressed with the factor in samples of this tissue

Co-expressed genes (300):
TICAM2, EPSTI1, STAT2, FBXO6, PARP9, IRF9, PLSCR1, OAS1, LAP3, UBE2L6, PARP11, ZNF230, DTX3L, CASP10, XAF1, TDRD7, MX2, TAP1, RNF114, PARP14, IFIH1, ZNFX1, STX17, SLC31A2, TINF2,
DHX58, CMPK2, SP100, VRK2, TNFSF13B, IL10RA, ETV7, ACOT9, IFIT3, CASP7, OAS3, BATF2, RTCB, TRIM26, TRIM5, SLFN12, HERC6, PDGFRL, MICB, HERC5, CGAS, DDX60, TOR1B, MOV10, SAMSN1,
GIMAP2, HESX1, RBCK1, APOL6, SP140L, DYNLT1, TRAFD1, OSER1, CMTR1, IFI44, RNF19B, HLA-F, XRN1, ARMH3, PHF11, AZI2, PML, BTN2A1, HBP1, RHEBL1, TMEM140, SHFL, CASP4, AIM2, JAK2,
SLAMF7, CD274, NMI, CFLAR, XXBAC-BCX360G3.2, XXBAC-BPG554J19.2, IDO1, TRIM21, MEFV, TANK, STAT3, USP18, TRIP4, RTP4, GBP1P1, BLZF1, PARP12, TRIM22, TRIM34, CR1L, N4BP1, RIGI, SWT1, ARHGEF11, IFIT1,
IL15RA, GS1-114I9.3, RSAD2, RP11-686D22.7, XXBAC-BPG541D20.6, OAS2, ABI1, ATXN7L1, TRIM14, RBBP9, NUP62, GBP1, LYSMD2, RBM43, IFIT5, GPR141, C3orf38, NSUN3, RIPK2, SAT1, NCOA7, UBE2Z, CASP5, DCP1A, HELZ2,
IFI35, PLA2G4A, HLA-E, ELK1, ANKRD22, BLVRA, CD40, ZNF79, IL15, BTN3A3, CNP, PTPN2, SLC9A8, OASL, RP2, PRLR, GIMAP8, ARAP2, CYRIA, RPS6KC1, CD80, LILRB2, GK, MASTL, GCH1,
MX1, PNRC1, PNPT1, RP11-79D8.2, RHBDF2, APOL1, PLAGL1, RP11-111K18.1, CMAHP, TMEM123, RNF31, DDX60L, SP110, TENT2, TMEM268, GORAB, N4BP2L1, RELA, PATL1, PI4K2B, SAMD9, RCSD1, ANO7L1, ATP10A, ANTXR2,
HAPLN3, RGL1, ZNRF2, SIGLEC1, ZNF200, NDST2, IRF1, PSMB9, XXBAC-BPG111L9.11, CYLD, RMC1, FUT4, MCOLN2, RNF213, ELMO2, IFITM3, AMBRA1, GBP4, TBK1, ELF4, TFEC, NAPA, NOD1, RBM7, RFTN1,
TRAF3IP2, TNFAIP3, CBLN3, CALHM6, MAT2B, TRIM25, TMEM50A, JADE2, RUBCN, TMEM106A, STOM, PARP10, ABRAXAS2, ABTB2, HLA-K, TENT5A, PCGF5, NBN, CYREN, GBP2, ZNF223, GTPBP1, STAT4, GTF2B, AC067945.3,
WARS1, WFDC2, TREX1, KAT5, RIN2, ZNF350, IL7, ISG20, RP5-966M1.6, PTPN1, RP11-686D22.3, PPP1R3D, BAK1, HSPBAP1, STIMATE-MUSTN1, IFIT1P1, ACOD1, EHD4, TRAF1, PRXL2C, TAP2, TLDC2, NOD2, RAP1AP, STAT1,
CCR5, GPR132, ZNF277, SNX15, PIWIL4, WBP4, TRIM38, RIPK1, GAB2, CDYL2, CDC73, PSMB8, APOL2, HCG4P11, IFIT2, ST8SIA4, HDX, PLEKHF2, CYTH1, BMAL2, TRADD, TNFSF10, TGS1, CARINH, ZNF410,
ERP44, TEC, NFKB1, IL4I1, SERPINB9, DUSP22, GSDMD, MAX, IL4R, UBE2D3, LIPM, NECTIN2, TMEM62, AC007919.18, ARID5A, NUBP1, RFFL, ZAR1L, AC009950.1, NAMPT, LIMK2, SMTNL1, SERPINB1, SLC37A1, SOCS1

Transcription factor: IRF2 (interferon regulatory factor 2)
